Caiman crocodilus: curated Gene Ontology annotations
Source: UniProt-GOA
Evidence codes: ISS sequence or structural similarity

mitochondrial inner membrane (cellular component, GO:0005743)
- MT-CYB (Cytochrome b): located in, ISS
